Organism: Rattus norvegicus
Source: Alliance of Genome Resources disease annotations
Evidence codes: IEA electronic annotation

Associated genes (1):
- Hax1 (HCLS1 associated protein X-1): implicated via orthology, IEA based on HAX1 (Hsa)

Disease: severe congenital neutropenia 3
A severe congenital neutropenia characterized by bone marrow failure resulting in low numbers of neutrophils, increased susceptibility to bacterial and fungal infections, and increased risk of developing myelodysplastic syndrome or acute myeloid leukemia that has material basis in homozygous or compound heterozygous mutation in the HAX1 gene on chromosome 1q21.3.
Identifier: DOID:0112133
Synonyms: autosomal dominant or sporadic congenital neutropenia; congenital agranulocytosis; infantile agranulocytosis; infantile genetic agranulocytosis; Kostmann's agranulocytosis; Kostmann's syndrome
Parent terms: is a severe congenital neutropenia; is a autosomal recessive disease
